Adult CLN6 disease
Homo sapiens, Orphanet rare diseases and associated genes

Identifier: ORPHA:700477
Parent terms: is a CLN6 disease

Associated genes (1):
- CLN6 (CLN6 transmembrane ER protein): disease-causing germline mutation(s), PMID:32412666 PMID:34733232 PMID:34684815
